Organism: Bos taurus
Source: Gene Ontology annotations
Aspect: biological process
Evidence codes: IEA electronic annotation; ISS sequence or structural similarity

Genes annotated directly (5):
- ARMC12 (armadillo repeat containing 12): involved in, IEA
- CFAP58 (cilia and flagella associated protein 58): involved in, IEA
- GK2 (glycerol kinase 2): involved in, IEA
- KLC3 (kinesin light chain 3): involved in, ISS
- VDAC3 (voltage dependent anion channel 3): involved in, ISS

GO term: sperm mitochondrial sheath assembly
The assembly and organization of the sperm mitochondrial sheath, the tightly packed helical sheath of ATP-producing mitochondria restricted to the midpiece of the sperm flagellum.
Identifier: GO:0120317
Parent terms: is a cellular component assembly; part of sperm flagellum assembly
